# Pituitary hormone deficiency combined 3

Organism: Homo sapiens
Source: Enrichr library Rare Diseases GeneRIF Gene Lists
Set type: genes associated with a disease
Resource: https://www.ncbi.nlm.nih.gov/gene/about-generif

Genes (32):
- AMH (anti-Mullerian hormone)
- CYP17A1 (cytochrome P450 family 17 subfamily A member 1)
- F5 (coagulation factor V)
- F8 (coagulation factor VIII)
- FOXA2 (forkhead box A2)
- GH1 (growth hormone 1)
- GHRHR (growth hormone releasing hormone receptor)
- GLI2 (GLI family zinc finger 2)
- HESX1 (HESX homeobox 1)
- HHIP (hedgehog interacting protein)
- IGF1 (insulin like growth factor 1)
- IGFALS (insulin like growth factor binding protein acid labile subunit)
- IGSF1 (immunoglobulin superfamily member 1)
- INHBB (inhibin subunit beta B)
- ISL1 (ISL LIM homeobox 1)
- LHX3 (LIM homeobox 3)
- LHX4 (LIM homeobox 4)
- MIR511 (microRNA 511)
- MIR593 (microRNA 593)
- NFKB2 (nuclear factor kappa B subunit 2)
- OTX2 (orthodenticle homeobox 2)
- PNPLA6 (patatin like domain 6, lysophospholipase)
- POU1F1 (POU class 1 homeobox 1)
- PROP1 (PROP paired-like homeobox 1)
- PUS1 (pseudouridine synthase 1)
- SECISBP2 (SECIS binding protein 2)
- SERPINE1 (serpin family E member 1)
- SHH (sonic hedgehog signaling molecule)
- SKP2 (S-phase kinase associated protein 2)
- SOX3 (SRY-box transcription factor 3)
- STAT5B (signal transducer and activator of transcription 5B)
- TGIF1 (TGFB induced factor homeobox 1)
